Organism: Caenorhabditis elegans
Source: WormEnrichr library GO Biological Process 2018
Set type: genes annotated to a Gene Ontology biological process

Genes (15):
npp-8, cyb-3, rae-1, xpa-1, msh-2, baf-1, ceh-37, R05D3.12, him-10, top-2, him-6, npp-15, msh-6, dog-1, cin-4

Gene list: chromosome organization (GO:0051276)
